# NADPH binding

Organism: Mus musculus
Source: Gene Ontology annotations
Aspect: molecular function
Evidence codes: IBA biological aspect of ancestor; IDA direct assay; IEA electronic annotation; IMP mutant phenotype; ISO sequence orthology; ISS sequence or structural similarity

Binding to the reduced form, NADPH, of nicotinamide-adenine dinucleotide phosphate, a coenzyme involved in many redox and biosynthetic reactions.

Genes annotated directly (7):
- Cryz (crystallin, zeta): enables, ISS; IBA; IEA; ISO
- Duox1 (dual oxidase 1): enables, IDA PMID:32929281; IEA; ISO
- Akr1c21 (aldo-keto reductase family 1, member C21): enables, IMP PMID:20124700
- Qdpr (quinoid dihydropteridine reductase): enables, IBA; ISO
- Akr1b10 (aldo-keto reductase family 1, member B10): enables, ISO; IEA
- Akr1b8 (aldo-keto reductase family 1, member B8): enables, IEA
- Kdsr (3-ketodihydrosphingosine reductase): enables, ISS

Genes annotated directly: enables, ISS; IEA; ISO (5):
Cbr4, Dus2, Lbr, Kcnab1, Cybb

Genes annotated directly: enables, IEA; ISO (5):
Cbr3, Decr1, Grhpr, Hmgcr, Ndor1

Genes annotated directly: enables, ISO (4):
- Dhfr (dihydrofolate reductase)
- Mtrr (5-methyltetrahydrofolate-homocysteine methyltransferase reductase)
- Nos1 (nitric oxide synthase 1, neuronal)
- Srd5a1 (steroid 5 alpha-reductase 1)

Identifier: GO:0070402
Synonyms: NADP (reduced) binding; reduced NADP binding; reduced nicotinamide adenine dinucleotide phosphate binding
Parent terms: is a anion binding; is a NADP binding
